PMC7403683 F1
Homo sapiens, Enrichr library PFOCR Pathways 2023

Study: PMC7403683
Set type: genes read from a pathway figure of a published paper
Resource: https://pfocr.wikipathways.org/

Genes (12):
- SMAD2 (SMAD family member 2)
- DAPK1 (death associated protein kinase 1)
- STAT6 (signal transducer and activator of transcription 6)
- MCM4 (minichromosome maintenance complex component 4)
- MET (MET proto-oncogene, receptor tyrosine kinase)
- LCN1 (lipocalin 1)
- GAB2 (GRB2 associated binding protein 2)
- MTOR (mechanistic target of rapamycin kinase)
- CD44 (CD44 molecule (IN blood group))
- HBEGF (heparin binding EGF like growth factor)
- PDK1 (pyruvate dehydrogenase kinase 1)
- SMAD3 (SMAD family member 3)
